Organism: Homo sapiens
Source: ChEA3 tissue library, liver
Content: genes co-expressed with the factor in samples of this tissue

Co-expressed genes (300):
ZNF30, KRTAP10-8, CTB-96E2.2, CTC-431G16.3, CYP2C59P, MSRB1P1, LRIT3, COX6CP7, ZCWPW1, TRGV11, CRYBB2, RP1-90J20.10, CYP2C60P, RP11-476M19.1, RP3-369A17.6, SEPTIN14P21, UBE2Q2P8, RP11-147B8.2, MRPL57P1, OR5G5P, UBL5P1, RP4-771M4.2, CXCL1P1, AC013442.1, BRD9P1,
DEFB105B, IGHVIII-67-3, LCE3B, OR5BM1P, PGAM3P, RP11-196I18.2, RP11-338I24.1, RP11-478L17.1, RP11-758H6.1, RP4-555N2.4, AC009161.1, CTD-2351A8.1, MTND1P7, RP11-27G13.5, RP11-313I2.6, RP11-490P13.2, RP11-657G5.2, RP11-80F22.16, SNRPFP3, SS18L2P2, ABC9-43961700F1.1, AC004866.1, AC005042.1, AC006133.3, AC006499.9,
AC007322.5, AC008622.1, AC008641.1, AC009121.1, LINC03052, AC010086.5, AC010154.2, AC010518.3, AC011380.1, AC012363.1, AC015818.6, AC016734.1, AC018902.1, AC022210.1, AC023274.4, AC026449.1, AC027124.3, AC055866.1, AC063956.1, AC063956.2, AC069157.1, AC069499.1, AC073130.2, AC091304.1, AC098784.1,
AC104581.1, AC105009.1, AC107399.1, AC126407.1, AC137675.1, AF196972.10, AL049872.1, AL135842.1, AL138751.1, AL158839.1, AL162426.1, AL356135.1, AP001888.1, BPY2DP, CDY11P, CDY12P, CDY13P, CDY14P, CDY17P, CDY23P, CDY2B, CDY3P, CDY5P, CDY8P, CDY9P,
CH17-184J24.2, CH17-184J24.3, CH17-184J24.4, CH17-184J24.5, CH17-220P3.1, CH17-220P3.2, CH17-220P3.3, CH17-223I5.10, CH17-223I5.7, CHEK2P4, COTL1P2, CR759815.1, CR847794.1, CT476828.15, CT476828.7, CT476828.8, CTD-2031P19.4, CTD-2526L21.2, CTD-3093M3.1, CTD-3216D2.4, DASS-23B5.2, DASS-397D15.5, DEFB108A, DEFB114, DLGAP5P1,
DNAJC19P2, DNAJC19P3, DUX4L1, DUX4L2, DUX4L21, DUX4L3, DUX4L5, DUX4L6, FABP5P13, FAM90A22, FCF1P9, GU182339.6, GU182343.5, GU182353.5, GU182354.3, GU182354.5, GU182355.5, GU182358.3, HCG19P, HLA-N, HSFY6P, HSFY7P, HSFY8P, IGHD1-1, IGHD1-14,
IGHD1-20, IGHD1-26, IGHD1-7, IGHD1OR15-1A, IGHD1OR15-1B, IGHD2-21, IGHD2OR15-2A, IGHD2OR15-2B, IGHD3OR15-3A, IGHD3OR15-3B, IGHD4-11, IGHD4-17, IGHD4-23, IGHD4-4, IGHD4OR15-4A, IGHD4OR15-4B, IGHD5-12, IGHD5-18, IGHD5-24, IGHD5-5, IGHD5OR15-5A, IGHD5OR15-5B, IGHD6-13, IGHD6-19, IGHD6-25,
IGHD6-6, IGHD7-27, IGHV1OR16-2, IGHVII-15-1, IGHVII-62-1, IGHVII-65-1, IGHVIII-22-2, IGHVIII-5-1, IGHVIII-67-2, IGKV2D-19, IGKV2D-36, IGKV3D-34, IGLV3-31, IGLVI-42, IGLVVII-41-1, KB-1582A10.2, KRT18P53, KRTAP9-10P, KSR1P1, LL22NC03-23C6.15, MICG, MRPS16P3, MTCO1P56, MTCO2P3, MTND1P1,
MTND2P3, MTND3P3, MTND4LP19, MTND6P1, NDUFA5P7, NEK4P1, NMTRS-TGA3-1, OR11H2, OR1M4P, OR2N1P, OR2U2P, OR4A42P, OR4K13, OR51C4P, OR8I1P, PNPLA4P1, PRAMEF29P, RAB9AP5, RBBP4P6, RBMY2KP, REXO1L10P, REXO1L6P, REXO1L9P, RP1-169P22.2, RP1-37N7.7,
RP1-66C13.2, RP11-100N3.2, RP11-105L10.1, RP11-109F19.1, RP11-121C1.1, RP11-1236K1.11, RP11-1437A8.2, RP11-144A16.5, RP11-145M9.2, RP11-157B13.1, RP11-157B13.10, RP11-157B13.14, RP11-157F24.1, RP11-163O19.11, RP11-183E24.1, RP11-185J20.2, RP11-1O2.2, RP11-21I4.4, RP11-23E10.5, RP11-241N4.2, RP11-248E9.4, RP11-289I10.3, RP11-296L20.1, RP11-31A23.1, RP11-324E6.8,
RP11-32B5.4, RP11-332E19.1, RP11-344N17.13, RP11-344N17.2, RP11-359P14.3, RP11-373F14.1, RP11-37O16.8, RP11-390C19.1, RP11-395E19.5, RP11-404J24.1, RP11-421H10.2, RP11-432M8.4, RP11-435I10.6, RP11-441G8.1, RP11-450H5.3, RP11-463J7.1, RP11-467N20.6, RP11-467N20.8, RP11-475F14.1, RP11-483E23.12, RP11-485B17.9, RP11-500K19.2, RP11-529A4.10, RP11-529J17.5, RP11-52B19.8,
RP11-534P19.1, RP11-536C10.22, RP11-536P16.11, RP11-536P16.3, RP11-539D10.1, RP11-552E4.4, RP11-552J9.13, RP11-567B20.1, RP11-586K12.5, RP11-586K12.7, RP11-627K11.5, RP11-716D19.1, RP11-726G23.6, RP11-726G23.8, RP11-733D4.2, RP11-762J3.1, RP11-932O9.3, RP3-491M17.1, RP4-655C5.7, RP5-1014O16.9, RP5-1108M17.5, RP5-1174J21.1, RP5-824H1.1, RP5-945F2.1, RP5-998N21.3

Transcription factor: ZNF18 (zinc finger protein 18)
